Set: lamb2
Organism: Homo sapiens
Source: Harmonizome dataset GeneRIF Biological Term Annotations
Set type: biological term
Association: gene-biological term associations from literature-supported statements describing functions of genes
Measurement: association by literature curation
laminin, beta 2 (laminin S). Laminins, a family of extracellular matrix glycoproteins, are the major noncollagenous constituent of basement membranes. They have been implicated in a wide variety of biological processes including cell adhesion, differentiation, migration, signaling, neurite outgrowth and metastasis. Laminins, composed of 3 non identical chains: laminin alpha, beta and gamma (formerly A, B1, and B2, respectively), form a cruciform structure consisting of 3 short arms, each formed by a different chain, and a long arm composed of all 3 chains. Each laminin chain is a multidomain protein encoded by a distinct gene. Several isoforms of each chain have been described. Different alpha, beta and gamma chain isomers combine to give rise to different heterotrimeric laminin isoforms which are designated by Arabic numerals in the order of their discovery, i.e. alpha1beta1gamma1 heterotrimer is laminin 1. The biological functions of the different chains and trimer molecules are largely unknown, but some of the chains have been shown to differ with respect to their tissue distribution, presumably reflecting diverse functions in vivo. This gene encodes the beta chain isoform laminin, beta 2. The beta 2 chain contains the 7 structural domains typical of beta chains of laminin, including the short alpha region. However, unlike beta 1 chain, beta 2 has a more restricted tissue distribution. It is enriched in the basement membrane of muscles at the neuromuscular junctions, kidney glomerulus and vascular smooth muscle. Transgenic mice in which the beta 2 chain gene was inactivated by homologous recombination, showed defects in the maturation of neuromuscular junctions and impairment of glomerular filtration. Alternative splicing involving a non consensus 5' splice site (gc) in the 5' UTR of this gene has been reported. It was suggested that inefficient splicing of this first intron, which does not change the protein sequence, results in a greater abundance of the unspliced form of the transcript than the spliced form. The full-length nature of the spliced transcript is not known. [provided by RefSeq, Aug 2011] (NCBI Entrez Gene Database, 3913)

Genes (3):
WT1, LAMB2, LAMB1
